Organism: Homo sapiens
Source: miEAA, miRTarBase mature

microRNAs (21):
- hsa-miR-125b-5p
- hsa-miR-6870-3p
- hsa-miR-670-5p
- hsa-miR-6891-3p
- hsa-miR-370-3p
- hsa-miR-4448
- hsa-miR-345-3p
- hsa-miR-660-3p
- hsa-miR-6729-3p
- hsa-miR-6772-3p
- hsa-miR-4635
- hsa-miR-4732-3p
- hsa-miR-5585-3p
- hsa-miR-4319
- hsa-miR-6072
- hsa-miR-125a-5p
- hsa-miR-6893-3p
- hsa-miR-4268
- hsa-miR-5193
- hsa-miR-1976
- hsa-miR-335-5p

microRNA set: HMGCLL1
